vesicle fusion
Candida tropicalis MYA-3404, Gene Ontology annotations

Fusion of the membrane of a transport vesicle with its target membrane.

Identifier: GO:0006906
Parent terms: is a vesicle organization; is a organelle membrane fusion; part of vesicle-mediated transport
Child terms with annotated genes: vesicle fusion with Golgi apparatus (1)
Aspect: biological process
Evidence codes: IEA electronic annotation

Genes annotated directly (1):
- SEC4 (Rab family GTPase): acts upstream of or within, IEA

Further genes annotated to more specific terms (1):
USO1
